# Acromesomelic dysplasia Maroteaux type

Organism: Homo sapiens
Source: Enrichr library Rare Diseases AutoRIF ARCHS4 Predictions
Set type: genes associated with a disease
Resource: https://amp.pharm.mssm.edu/geneshot/

Genes (200):
COL15A1, BACE1, ANGPTL2, SEPTIN4, PDE2A, PLIN4, SYNPO, ZNF26, PLEKHH1, MAG, SHE, DPT, LAMA4, TNXB, LYVE1, C2CD2, CTSF, SPOCK1, PTPRB, MYRF, S100B, TEF, ACACB, SULT2A1, CIDEC,
MAPK8IP1, AQP7, FBXL18, TMEM235, MCAM, BTNL9, RAPGEF5, SHROOM4, RILPL1, SLC22A17, LYNX1, AS3MT, GPIHBP1, PHLDB1, RGS11, KANK2, SLC16A7, SLCO1A2, MRAS, DHCR24, PNMA8B, AQP1, SLC47A1, HNRNPA1P54, TNS1,
SPTBN1, MRO, SLC35E3, TTLL7, VSTM4, ALDH2, GASK1B, SCARB1, PCOLCE2, PAQR6, ERMN, ECHDC3, LARP6, AOC3, MBP, CLDN11, PLEKHB1, NRK, AVPR1A, ADIPOQ, CYP11B1, CD300LG, TRARG1, HAPLN2, MCF2L2,
ABCA9, PDZD2, DDR2, FA2H, CYP17A1, GRAMD1B, ZCCHC24, SBF2, SEMA3G, NFASC, TGFBR3, ADORA1, RPS6KA5, ZBTB8B, TUBB4A, LGI3, SNCG, BOK, CERCAM, ECM2, CYP21A2, PEG3, ITGA7, C1QTNF1, SHANK3,
DBNDD2, NDRG2, DIRAS2, PRRT2, ZNF70, GLDN, NOTCH4, GPR37, OPALIN, PALM, TMEM151A, MAPK8IP2, NR5A1, FBLN2, PRR18, KCNJ10, SLC24A2, C7, TNS2, PEX5L, MAP1A, MSRB3, SIK2, CIDEA, CALN1,
FGD5, CHADL, TYRO3, FDX1, LEP, CTIF, ASPNAT, OSBPL1A, ADH1B, PTGDS, LIPE, CARNS1, APLP1, EPB41L1, CCN5, ARHGEF15, CDKL5, CYP11A1, MOG, CHRDL1, SLIT3, FAIM2, C14orf180, MXRA7, GALNT15,
FZD4, MOBP, TMEM144, CIMIP2B, ABCA8, ITGA9, LRRD1, SCN2B, MTURN, INMT, PLIN1, RAPGEF3, RBFOX3, ABCA2, CA5A, TPPP, LSAMP, SRCIN1, DAAM2, UGT8, GPD1, QDPR, EHD2, GHR, FGF1,
WTIP, PALMD, ASPA, SORBS1, PLP1, KCNIP2, GNRHR, SCD5, AC255361.1, CNDP1, CD34, ARHGEF17, GPRC5B, ANKS1B, CRYAB, MRAP, JCAD, CDK18, HSD3B2, KCNK3, MC2R, LAMB2, SMIM10L2A, NPTX1, GSN
